GO term: negative regulation of bone mineralization involved in bone maturation
Species: Macaca mulatta
Database: Gene Ontology annotations
Description: Any process that stops, prevents or reduces the frequency, rate or extent of bone mineralization involved in bone maturation.
Identifier: GO:1900158
Synonyms: down regulation of bone mineralization involved in bone maturation; down-regulation of bone mineralization involved in bone maturation; downregulation of bone mineralization involved in bone maturation
Parent terms: is a negative regulation of bone mineralization
Regulates: negatively regulates bone mineralization involved in bone maturation
Aspect: biological process
Evidence codes: IBA biological aspect of ancestor; IEA electronic annotation

Genes annotated directly (3):
- GREM1 (gremlin 1, DAN family BMP antagonist): involved in, IEA
- RFLNB (refilin B): involved in, IBA
- RFLNA (refilin A): involved in, IBA
